SALL4-18804426_ESC-MESC-mouse
Mus musculus (genes given as human orthologs), Harmonizome dataset ChEA Transcription Factor Binding Site Profiles

Study: PMID:18804426
Set type: transcription factor binding site profile
Association: gene-transcription factor binding site profile associations from low-throughput or high-throughput transcription factor functional studies
Measurement: association by data aggregation

Genes (946):
SETD5, USP29, ARMCX1, SCGN, RCN1, GTF2I, KIF26B, B3GNT7, EMB, PDSS1, FGFR2, GSX2, UHRF2, IFITM3, ST8SIA1, FAM234B, ALPL, COX4I1, NKX6-2, EPHX2, EIF1AX, METTL9, C14orf39, CCN2, BCAR3,
SALL3, FEM1B, HMGXB4, PKN2, TBL1XR1, NKAIN3, GSE1, ROR1, CORT, REEP1, MTFR1, FGD4, KIF13A, SMARCA2, MCL1, ZFAND1, CSRNP3, IGFBP2, ADRB3, IGF2BP2, HADH, ZNF182, C1GALT1, SEC24B, SRXN1,
SLC12A8, CCDC71L, NID2, MYCN, HEXB, SLC25A40, GLRA2, CREB3L1, MAP4K5, DEK, EDN1, UTF1, UNC5B, ZBTB18, ARSA, VPS26C, PLLP, COMMD3, KCNA3, FBXO6, LIN28B, ABT1, HK2, RHOBTB3, MSH6,
ZFP57, SKAP2, FBXO15, SLC20A1, KLF9, ZCCHC7, PLBD2, SIRPA, FZD10, SH2B3, MOBP, ELK4, FGFR1OP2, GOLPH3, DGKB, CACNB2, PURA, FASN, HOXD9, ARHGEF18, HTRA1, RAP1B, PRDM1, HIVEP2, CDC42BPB,
TFE3, TSPAN9, HCK, MCAM, TMEM229A, ARPP21, EIF4A2, EYA1, LRRN2, DTNB, PRKCI, ZSWIM3, WHRN, PLA2G7, BCAT2, BRWD1, CCDC3, IFNGR2, RHOU, TBX4, SULF2, UBE2O, HMGB3, DSE, NXPH3,
PARVB, RNF145, ERO1B, CTDP1, HHIP, SCCPDH, KHDRBS1, FIGNL1, SALL2, H2BC17, PDE4A, CHRNA4, PARD6B, KLF2, OVOL2, FUNDC1, STK38, ACOT7, FOXD3, B4GALT5, HOMER2, CFP, HACE1, TMPRSS11D, NQO1,
IST1, MOV10, ETV4, TANC1, SIK2, RAB4A, CDC42EP5, SLC2A13, RBBP7, PPP3CB, CPSF7, ABHD17C, MRPS17, LMO4, RGMA, TLNRD1, KCNB1, ZFP36L1, ZBTB33, LPAR6, EPOP, SLC38A2, SRSF6, SFXN1, UBE2J1,
UBE3C, PKN1, SMG1, DDAH1, TOP2B, DEFB1, POU2F1, CD200R1, MACO1, ENPP2, UBE2K, EXT1, TLN1, ACYP1, SLC16A6, MYRIP, G2E3, LEMD2, SLC12A7, SLC31A2, TRIM28, HMOX1, NUDT4, DDIT4L, KIFC3,
FBLIM1, FBXL14, GALNT1, RGS10, BMP4, KLF16, ZC3H14, HSD17B11, RBPJ, PLEKHB1, TXLNG, NBR1, TDRD3, SLC66A2, RABGEF1, IRF2BPL, SOX11, MTF2, PTBP1, LDB1, PCBP4, GAD2, DMRTA2, EPB41L1, PHTF2,
STRAP, MAP10, ATP2A2, FOXE1, VWA2, DLL1, MAX, CXXC5, CDK5R1, ZWINT, RIF1, MSX1, ZC3HAV1, SLC7A7, WRNIP1, SAMM50, SESN2, RADIL, SMARCD1, TCERG1L, NQO2, SALL1, UHRF1, JARID2, LPP,
ZC3H7A, RGS7BP, GBX2, GJB3, TRIM8, AGFG1, LRPAP1, TMEM35A, RHEB, PGAP6, DHRS3, SATB2, IRGM, PCYT1B, KIF18A, FLCN, SH2D4B, EIF3B, C9orf152, CEBPB, MSANTD3, SEC14L1, NDUFA13, LY6E, FGF13,
NSMAF, CNNM3, BACH2, PRSS12, UBE2F, H3C11, MOG, PAX6, BCAT1, THAP2, MYBL2, RFX4, DYRK3, CST3, ATP10D, CDH6, SOX2, CREBL2, ELK1, PLCG1, VAT1, POLR3E, RPL23, MAP2K4, UCK2,
NR0B1, HS6ST2, STAG1, RDX, SPRY1, BTBD3, TMEM65, LPCAT4, TNPO1, PCNX1, DPM1, SHISA2, TBXAS1, TOPORS, PLCG2, LRRTM3, MORF4L1, PDE8A, MBTPS2, DDX51, GABRB3, ARNT, FGFBP1, HLTF, FOXE3,
POU2F3, GSX1, CBFB, SCGB3A1, CADM1, LAMA1, AHCTF1, CLDN4, HNRNPAB, RNASEH2B, IL17RA, RAPGEF1, CCNE2, SACS, DONSON, CLTC, TCEA3, STMN1, PMPCB, CRTAP, REEP3, TMEM131L, GRIK5, PCM1, ARHGEF4,
RYBP, PKM, PTCH1, SPP1, OLFM1, SLC19A3, CARNMT1, ARID5B, GPR19, NUDT19, NRSN1, LYRM1, PRSS30P, CHD9, PARP12, TCF15, GJC1, EPHB4, TIMP4, CUTC, EIF4ENIF1, CCT7, CDH13, DPPA4, WHAMM,
YWHAQ, HNRNPD, DNMT3B, SOCS2, MAP7, SPIC, FSCN1, ADIPOR2, WASL, GNPNAT1, MREG, SEMA6A, SORBS1, PDIK1L, CD24, TMEM117, ENDOD1, ANGPT1, EZH2, NREP, CNN3, MOB4, FOXD1, YWHAG, NODAL,
SMS, S100A10, SRC, NUDT3, SLCO5A1, LAP3, DUSP6, BTN2A2, PDGFC, HOXB13, ACVR2A, DDX3X, VDAC1, PIPOX, SHE, SESN3, ZNF398, VEGFC, KCNA7, LY75, DOCK8, USP44, ZSWIM5, TBC1D12, BMP2K,
CD180, ATP13A2, GNL3L, COLGALT2, PNRC2, ZFP42, CIDEA, PWWP2B, ASNS, RHOF, SYPL2, TMEM158, RAN, SLCO4C1, XRN2, SYNCRIP, ADGRA2, PPP1R9A, CBX7, FBXL3, ZNF184, MYBL1, PDCD7, TESC, ETV5,
SLC17A9, PGGHG, ENDOG, SLC6A15, FCHSD2, LACC1, RPS8, UBE3A, FRS2, ATG13, MORC1, CCN1, GRSF1, FADS2, INA, GALNT11, ZCRB1, MB21D2, HOXA13, SMAD7, HDAC9, HEY1, HTATSF1, TRIM44, TTC39B,
NKX2-1, KCNQ2, PRKG1, LEFTY1, CMKLR2, LATS2, FRMD4B, ZNF706, RASIP1, NUFIP2, UBE2E3, IL6ST, BRD1, SOX4, TXNDC5, MC5R, FAM168A, TLE1, PCBD2, SPRED1, TOB1, TAGLN3, MGAT4C, MIA2, UBALD2,
OGT, USP13, COPG1, PM20D2, PNPLA3, A2M, USP9X, YEATS2, YAF2, CCN4, GOT1L1, LURAP1L, CNNM1, TDH, ZFP36L2, PRKCQ, COBL, WNT4, ZNF219, TCEA1, KDM2B, LDHB, DPYS, SEZ6, MEX3C,
TRIM25, PTPN12, RPS19, HES1, ZCCHC14, FOXC1, UBE2D1, SEC62, FGF1, NFE2L2, CLMB, BASP1, DIAPH1, UBE2H, CCDC38, BIRC3, CACNB4, DKK1, IGF2BP3, ABHD5, VEGFB, GRIA3, AGTRAP, MECR, MARK1,
EIF2AK3, NFKBIA, PTPRA, SNURF, CPSF4L, FRAT2, KIT, REV1, SYNJ2, SCHIP1, NKAIN4, SAPCD1, ADO, KLF15, STAT4, YRDC, TUBB2B, LRRIQ4, GPRC5A, HROB, SP3, WWC2, ANK3, CPEB2, PDGFA,
PARD3, JAM2, ITPK1, DRAM2, RLIM, NPEPPS, SLC46A3, SULF1, GCNT2, UIMC1, PHC1, BRD4, IGFBP3, SERBP1, HNRNPL, ANLN, JAKMIP1, IRAG2, DAG1, GJA1, ZMYND8, MAVS, DHX32, NEO1, LPGAT1,
TRIM36, TPD52, DEDD, PPA2, FFAR4, HS6ST1, TATDN2, LMX1B, PLEKHG5, C22orf15, BCAR1, ACP6, FAM81A, TFAP2C, RET, SLC25A36, SFRP1, PTP4A1, RIGI, POU4F1, CALU, SHISA3, MAFA, RTN3, PARP14,
NEUROD1, MTCL3, ELOVL6, BMF, SLC6A7, TRIM39, NRIP1, SSR1, SLC12A6, KDELR2, NKX2-8, ZSCAN10, TBC1D9, ZNF326, MOAP1, STK35, RBM14, TMEM64, FN1, ASXL1, TCF3, CD38, SDC4, KLF11, ANKLE2,
DNAJA2, KIF2A, POM121, RANBP9, AP3S1, TMEM168, PDZRN3, RAI14, ZBTB38, LAMC1, VIT, F2RL1, KCNH2, LPAR4, ERBIN, ZNF143, NOCT, RNF125, MTSS1, AGK, SPTBN1, CASQ2, UBL3, MAP6D1, KCNMB2,
NDC1, REV3L, GRIN2D, ASPSCR1, PRPS1, TP53BP1, PLA2G10, CDC42SE1, RALGPS2, SLC5A11, SP9, STK38L, CFAP100, GCLM, YTHDF2, ZBTB14, FRYL, PKD2, BNIP3L, ZFP64, SLC7A3, ERAS, MYF5, FBXW4, SLC44A1,
GPC4, NPTX2, NECTIN1, SASH1, AXIN2, ANK2, BHLHE40, TNFAIP8, SINHCAF, COX20, PPP2R2D, PLIN3, GDF3, KLHL15, SATB1, PTGES3, UBC, ITGB1, HMG20A, RNF38, HDGFL3, BRCA1, CUL1, HSD17B14, RGS16,
WSB2, ZNF428, RAX, CXCR4, SLC39A14, HIVEP3, FUBP1, IRX2, TRH, SNX13, PDE3B, PRKCB, PPM1L, EPC1, DMTF1, RAB38, HES3, POLR1F, G6PC2, BMPER, SLC23A2, WEE1, MME, CPD, SNRNP70,
PTGR3, MNAT1, PDPN, NELL2, AKAP12, CORO1C, GNB5, ENPP3, CDH1, SFTPD, TCL1A, TTC34, DPPA3, GPR150, SLC27A2, FGF19, ECT2, GRM4, ISLR2, EIF5A2, SCAF11, PORCN, H3C10, VTA1, L3MBTL2,
ANP32A, SRPK1, RELB, HOXC12, CLOCK, SOX12, RHBDD2, CBLN1, UBB, BDNF, GLUD1, PTCH2, VIM, ATCAY, DUSP4, CEP135, EPHA4, SALL4, DPPA5, TMEM201, PPP1R15B, DNAAF3, NOTCH2, WDR5, PHLDB1,
HMGN5, E2F1, ZNF585A, MAPK6, RPL28, LIPH, KAT7, RBPMS, HLF, BAZ2B, PAWR, ANKRD34B, AMOTL2, HMGCR, SH3KBP1, PLPP3, LRRC2, IFFO2, SPRY2, COL4A1, SPIRE2, SETX, DMTN, LNPEP, CYSLTR1,
IGDCC4, RAP1GDS1, RSPO1, DIDO1, FYRD1, POU5F1, KCTD12, CDKN2A, CASP3, ANKRD10, ITSN2, MAPK8, FGF9, RSPO4, ADH7, ZFHX3, GRHL3, NPTXR, PDLIM1, STMN2, MLLT6, MRPL45, YLPM1, TOX4, CITED2,
IHH, GSTA4, CLRN1, FOXN2, RNF126, IGDCC3, RCOR1, CSDE1, PDLIM5, OTUD7B, CDC42EP1, LEFTY2, N4BP2, AEBP2, ADRM1, SH3BP4, ENO1, CACNA2D1, DENND2C, THBS2, ZFAND5, WIPI2, CCKAR, KLK13, EIF5,
ATXN2L, MACIR, SPRED2, NAIF1, TBC1D13, NFIB, NFATC3, HMCES, SSBP3, PRR13, DDX20, FGF4, TNS2, CALCA, IER5L, LYPLA1, JADE2, ATXN2, ZEB2, KLF5, SLC6A6, LYSMD3, NOLC1, TIMD4, HTR7,
CMAS, MXI1, ANKRD6, KCNC1, RFXAP, PDE1A, PRMT8, SLC5A1, PDK1, HS2ST1, ELAVL2, RTN1, PSIP1, PEF1, TSPAN15, UPP1, ANXA11, SPSB2, LRRC42, UTP14C, ASTN1, ACBD3, FOXD2, STRIP2, ID2,
RIOX1, PAMR1, NRXN2, ZNF704, ENOPH1, TNRC18, CA3, RERG, CRMP1, MAP4K4, ARID3A, SLC44A3, FAM162A, GORASP2, CAMK2B, MSH4, GNA13, TMEM37, RHOB, CXXC4, TP53
